Organism: Homo sapiens
Source: Harmonizome dataset Pathway Commons Protein-Protein Interactions
Set type: interacting protein
Association: protein-protein associations from low-throughput or high-throughput protein-protein interaction data
Measurement: association by data aggregation

Genes (167):
TUBA1C, SPATA24, NEFM, SYN2, GDI1, IQGAP3, TUBB3, OXCT1, TRAF6, ALDOA, TUBB, FLG2, CALB1, PTPN11, GEMIN2, ATP5F1A, ERC2, GSTM1, SLC25A3, CALM1, TWF2, RAB35, ITGA11, PSMB1, PAFAH1B1,
FH, CDIPT, DTD1, CEP290, SMN2, CPLX1, TUBB8, CAB39, TRIM21, DPYSL2, UBE3B, PCP4, TPI1, PGK1, TUBB2A, ANKAR, SH3BGRL2, RAB14, ALB, PSMA4, PCP4L1, SVOPL, PSMA7, SGPL1, PEBP1,
TUBA4B, PSMB3, TUBA4A, HSPB1, ANGPT2, ATP1A1, CKMT1A, DDAH1, ENO3, PGD, RAB1A, HADHB, FLNC, CKM, CALU, CNTNAP2, ANXA2, CRISPLD2, LDHAL6A, TUBB6, HSPA1B, SQOR, HNRNPA2B1, UBE2V1, SEC16A,
GAPDH, FBXO2, PSMA6, THBS1, VAMP2, GRB10, MYO1C, RAB3C, PPP3R1, DSG1, RNH1, UBE2K, EXOC4, BOLA2, MRPL16, EEF1A1, PSMA5, NAP1L1, RCN2, XPOT, HSPA6, ACTB, HSPA8, DNAJA1, DNM1,
PSMB2, SKP1, IGHG1, FAR1, MYH9, ASPH, CALCOCO2, MDH1, DSP, HIRIP3, HADHA, GEMIN4, LTN1, HNRNPF, PSMA2, PRDX1, HSPA5, PGAM1, YBX1, TUBA1A, GDI2, HRNR, STXBP1, NUP188, PSMA1,
NUDT3, SLC5A3, DYNLL1, LOX, TUBA1B, TUBB4B, MAPRE1, QDPR, EIF5A, PRKDC, RRBP1, PSMB5, ECH1, PEA15, YWHAB, FLNA, MAG, PSMB6, HBA2, PFDN2, LPCAT2, DCD, EMD, BPNT1, DRC4,
GPC4, SERPINH1, IQCB1, CKB, FSCN1, HSP90AA1, MAP1B, UCHL1, FYCO1, HOOK3, EXOC1, PSMB7, HSPA9, ATP6V1G2, GUK1, GNAI1, PSMA3

Set: MSR1
macrophage scavenger receptor 1. This gene encodes the class A macrophage scavenger receptors, which include three different types (1, 2, 3) generated by alternative splicing of this gene. These receptors or isoforms are macrophage-specific trimeric integral membrane glycoproteins and have been implicated in many macrophage-associated physiological and pathological processes including atherosclerosis, Alzheimer's disease, and host defense. The isoforms type 1 and type 2 are functional receptors and are able to mediate the endocytosis of modified low density lipoproteins (LDLs). The isoform type 3 does not internalize modified LDL (acetyl-LDL) despite having the domain shown to mediate this function in the types 1 and 2 isoforms. It has an altered intracellular processing and is trapped within the endoplasmic reticulum, making it unable to perform endocytosis. The isoform type 3 can inhibit the function of isoforms type 1 and type 2 when co-expressed, indicating a dominant negative effect and suggesting a mechanism for regulation of scavenger receptor activity in macrophages. [provided by RefSeq, Jul 2008] (NCBI Entrez Gene Database, 4481)
Link: http://www.ncbi.nlm.nih.gov/gene/4481
